microRNA set: lateral sprouting involved in lung morphogenesis (GO:0060490)
Species: Mus musculus
Database: miEAA, GO Annotations indirect mature

microRNAs (8):
mmu-miR-223-3p, mmu-miR-329-3p, mmu-miR-362-3p, mmu-miR-466f-3p, mmu-miR-466q, mmu-miR-467f, mmu-miR-669c-3p, mmu-miR-7b-5p
